Organism: Mus musculus
Source: Enrichr library MGI Mammalian Phenotype Level 4 2024
Set type: genes associated with a phenotype
Resource: http://www.informatics.jax.org/

Genes (13):
- Atp11a (ATPase, class VI, type 11A)
- Brd2 (bromodomain containing 2)
- Chtop (chromatin target of PRMT1)
- H13 (histocompatibility 13)
- MORC2
- Myo9a (myosin IXa)
- Npat (nuclear protein in the AT region)
- Nsun2 (NOL1/NOP2/Sun domain family member 2)
- Polb (polymerase (DNA directed), beta)
- Rala (Ras like proto-oncogene A)
- Setd5 (SET domain containing 5)
- Sh3pxd2a (SH3 and PX domains 2A)
- Ssr2 (signal sequence receptor, beta)

Gene set: Reduced Sympathetic Cervical Ganglion Size MP:0013969
